# telomere-telomerase complex assembly

Organism: Sus scrofa
Source: Gene Ontology annotations
Aspect: biological process
Evidence codes: IEA electronic annotation

The aggregation, arrangement and bonding together of a set of components to form a telomere-telomerase complex.

Genes annotated directly (1):
- HMBOX1 (homeobox containing 1): involved in, IEA

Identifier: GO:1905324
Synonyms: telomere-telomerase complex formation
Parent terms: is a protein-DNA complex assembly; part of telomere organization
